Organism: Rattus norvegicus
Source: Alliance of Genome Resources disease annotations
Evidence codes: IAGP association of genotype and phenotype; IEA electronic annotation; IEP expression pattern; IMP mutant phenotype

Associated genes (58):
- Mmp9 (matrix metallopeptidase 9): marker via orthology, IEA based on MMP9 (Hsa)
- Tgfb1 (transforming growth factor, beta 1): implicated via orthology, IEA based on TGFB1 (Hsa)
- Stat5b (signal transducer and activator of transcription 5B): implicated via orthology, IEA based on STAT5B (Hsa)
- Fosl1 (FOS like 1, AP-1 transcription factor subunit): marker via orthology, IEA based on FOSL1 (Hsa)
- Hmgb1 (high mobility group box 1): marker, IEP PMID:20616616
- Stat1 (signal transducer and activator of transcription 1): implicated via orthology, IEA based on STAT1 (Hsa)
- Rnaset2-ps1 (ribonuclease T2, pseudogene 1): implicated via orthology, IEA based on RNASET2 (Hsa)
- Mapk3 (mitogen activated protein kinase 3): implicated via orthology, IEA based on MAPK3 (Hsa)
- Slc22a18 (solute carrier family 22, member 18): marker via orthology, IEA based on SLC67A1 (Hsa)
- Pfas (phosphoribosylformylglycinamidine synthase): marker via orthology, IEA based on PFAS (Hsa)
- Rac1 (Rac family small GTPase 1): marker via orthology, IEA based on RAC1 (Hsa)
- Rnaset2 (ribonuclease T2): implicated via orthology, IEA based on RNASET2 (Hsa)
- Anxa7 (annexin A7): marker via orthology, IEA based on ANXA7 (Hsa)
- Stat6 (signal transducer and activator of transcription 6): implicated via orthology, IEA based on STAT6 (Hsa)
- Smc2 (structural maintenance of chromosomes 2): implicated via orthology, IEA based on SMC2 (Hsa)
- Chd4 (chromodomain helicase DNA binding protein 4): implicated via orthology, IEA based on CHD4 (Hsa)
- Myd88 (MYD88, innate immune signal transduction adaptor): implicated via orthology, IEA based on MYD88 (Hsa)
- Stat3 (signal transducer and activator of transcription 3): marker via orthology, IEA based on STAT3 (Hsa)
- Abhd5 (abhydrolase domain containing 5, lysophosphatidic acid acyltransferase): marker via orthology, IEA based on ABHD5 (Hsa) | implicated via orthology, IEA based on ABHD5 (Hsa)
- Foxa1 (forkhead box A1): marker via orthology, IEA based on FOXA1 (Hsa)
- Kdm6a (lysine demethylase 6A): implicated via orthology, IEA based on KDM6A (Hsa)
- Gstt1 (glutathione S-transferase theta 1): marker via orthology, IEA based on GSTT1 (Hsa)
- Eef2 (eukaryotic translation elongation factor 2): marker via orthology, IEA based on EEF2 (Hsa)
- Pcsk5 (proprotein convertase subtilisin/kexin type 5): marker via orthology, IEA based on PCSK5 (Hsa)
- Nos2 (nitric oxide synthase 2): marker via orthology, IEA based on NOS2 (Hsa)
- Mapk1 (mitogen activated protein kinase 1): implicated via orthology, IEA based on MAPK1 (Hsa)
- Tet2 (tet methylcytosine dioxygenase 2): marker via orthology, IEA based on TET2 (Hsa)
- Gstp1 (glutathione S-transferase pi 1): marker via orthology, IEA based on GSTP1 (Hsa)
- Stat4 (signal transducer and activator of transcription 4): implicated via orthology, IEA based on STAT1 (Hsa)
- Fech (ferrochelatase): marker via orthology, IEA based on FECH (Hsa)
- Gsto1 (glutathione S-transferase omega 1): marker via orthology, IEA based on GSTO1 (Hsa)
- Vegfc (vascular endothelial growth factor C): marker, IEP PMID:18424890
- Fosl2 (FOS like 2, AP-1 transcription factor subunit): marker via orthology, IEA based on FOSL2 (Hsa)
- Srsf4 (serine and arginine rich splicing factor 4): marker via orthology, IEA based on SRSF4 (Hsa)
- Ca12 (carbonic anhydrase 12): marker via orthology, IEA based on CA12 (Hsa)
- Mir155 (microRNA 155): implicated via orthology, IEA based on MIR155 (Hsa)
- Map2k7 (mitogen activated protein kinase kinase 7): implicated via orthology, IEA based on MAP2K7 (Hsa)
- Ctnnb1 (catenin beta 1): implicated, IAGP PMID:16886601
- Pik3r3 (phosphoinositide-3-kinase regulatory subunit 3): implicated via orthology, IEA based on PIK3R3 (Hsa)
- Gstk1 (glutathione S-transferase kappa 1): marker via orthology, IEA based on GSTK1 (Hsa)
- Apc (APC regulator of WNT signaling pathway): implicated, IMP PMID:17360473; IMP (Apc<Pirc>) PMID:17360473
- Mgmt (O-6-methylguanine-DNA methyltransferase): marker, IEP PMID:16886601
- Lox (lysyl oxidase): implicated via orthology, IEA based on LOX (Hsa)
- Cyp24a1 (cytochrome P450, family 24, subfamily a, polypeptide 1): marker via orthology, IEA based on CYP24A1 (Hsa)
- Jak2 (Janus kinase 2): implicated via orthology, IEA based on JAK2 (Hsa) | marker via orthology, IEA based on JAK2 (Hsa)
- Bax-ps2 (BCL2-associated X protein, pseudogene 2): implicated via orthology, IEA based on BAX (Hsa)
- Stat5a (signal transducer and activator of transcription 5A): implicated via orthology, IEA based on STAT5A (Hsa)
- Srsf5 (serine and arginine rich splicing factor 5): marker via orthology, IEA based on SRSF5 (Hsa)
- Src (SRC proto-oncogene, non-receptor tyrosine kinase): implicated via orthology, IEA based on SRC (Hsa)
- Ubr5 (ubiquitin protein ligase E3 component n-recognin 5): implicated via orthology, IEA based on UBR5 (Hsa)
- Csf1r (colony stimulating factor 1 receptor): implicated via orthology, IEA based on CSF1R (Hsa)
- Mmp2 (matrix metallopeptidase 2): marker via orthology, IEA based on MMP2 (Hsa)
- Pik3ca (phosphatidylinositol-4,5-bisphosphate 3-kinase, catalytic subunit alpha): implicated via orthology, IEA based on PIK3CA (Hsa)
- Bcl2 (BCL2, apoptosis regulator): marker via orthology, IEA based on BCL2 (Hsa)
- Daxx (death-domain associated protein): marker via orthology, IEA based on DAXX (Hsa)
- Srsf6 (serine and arginine rich splicing factor 6): marker via orthology, IEA based on SRSF6 (Hsa)
- Bax (BCL2 associated X, apoptosis regulator): implicated via orthology, IEA based on BAX (Hsa)
- Gata1 (GATA binding protein 1): implicated via orthology, IEA based on GATA1 (Hsa)

Further genes annotated to more specific terms (1):
- Runx1 (RUNX family transcription factor 1)

Disease: colon adenocarcinoma
A colon carcinoma that derives from epithelial cells of glandular origin.
Identifier: DOID:234
Synonyms: adenocarcinoma of colon; adenocarcinoma of the colon; colonic adenocarcinoma
Parent terms: is a colorectal adenocarcinoma; is a large intestine adenocarcinoma; is a colon carcinoma
Child terms with annotated genes: colon signet ring adenocarcinoma (1)
